# RNA polymerase III assembly

Organism: Schizosaccharomyces pombe
Source: Gene Ontology annotations
Aspect: biological process
Evidence codes: IBA biological aspect of ancestor; ISO sequence orthology

The aggregation, arrangement and bonding together of a set of components to form the eukaryotic RNA polymerase III complex.

Genes annotated directly (2):
- pfd5 (prefoldin subunit 5): involved in, IBA
- uri1 (prefoldin-like protein): involved in, ISO

Identifier: GO:1990115
Synonyms: DNA-directed RNA polymerase III complex assembly; RNA Polymerase III complex assembly
Parent terms: is a protein-containing complex assembly
